Organism: Rattus norvegicus
Source: miEAA, GO Annotations indirect mature

microRNAs (15):
rno-miR-132-3p, rno-miR-144-3p, rno-miR-145-5p, rno-miR-150-5p, rno-miR-203a-3p, rno-miR-21-3p, rno-miR-21-5p, rno-miR-212-3p, rno-miR-216a-5p, rno-miR-26a-5p, rno-miR-26b-5p, rno-miR-29a-3p, rno-miR-29b-3p, rno-miR-351-5p, rno-miR-93-5p

microRNA set: negative regulation of epithelial to mesenchymal transition (GO:0010719)
